Organism: Homo sapiens
Source: miEAA, miRTarBase mature

microRNAs (53):
- hsa-let-7f-2-3p
- hsa-miR-101-3p
- hsa-miR-1185-1-3p
- hsa-miR-1185-2-3p
- hsa-miR-1257
- hsa-miR-1305
- hsa-miR-130b-5p
- hsa-miR-142-3p
- hsa-miR-144-3p
- hsa-miR-16-1-3p
- hsa-miR-16-2-3p
- hsa-miR-195-3p
- hsa-miR-218-5p
- hsa-miR-2467-3p
- hsa-miR-27a-3p
- hsa-miR-27b-3p
- hsa-miR-297
- hsa-miR-3119
- hsa-miR-3149
- hsa-miR-3158-5p
- hsa-miR-3160-3p
- hsa-miR-329-5p
- hsa-miR-335-3p
- hsa-miR-33a-3p
- hsa-miR-3672
- hsa-miR-3678-3p
- hsa-miR-377-5p
- hsa-miR-409-3p
- hsa-miR-4257
- hsa-miR-4487
- hsa-miR-4499
- hsa-miR-4501
- hsa-miR-455-3p
- hsa-miR-4753-3p
- hsa-miR-484
- hsa-miR-5088-3p
- hsa-miR-509-3p
- hsa-miR-548m
- hsa-miR-551b-5p
- hsa-miR-558
- hsa-miR-567
- hsa-miR-6086
- hsa-miR-636
- hsa-miR-6499-3p
- hsa-miR-6516-5p
- hsa-miR-675-3p
- hsa-miR-6782-3p
- hsa-miR-6809-3p
- hsa-miR-6864-3p
- hsa-miR-8485
- hsa-miR-873-3p
- hsa-miR-942-5p
- hsa-miR-98-5p

microRNA set: ZFX
